Organism: Homo sapiens
Source: Alliance of Genome Resources disease annotations
Evidence codes: IAGP association of genotype and phenotype

Associated genes (1):
- APOB (apolipoprotein B): implicated, IAGP

Disease: familial hypobetalipoproteinemia 1
A hypobetalipoproteinemia that has material basis in mutation in the APOB gene on chromosome 2p24.
Identifier: DOID:0111062
Synonyms: Abetalipoproteinemia, Normotriglyceridemic, Steinbert Type; Acanthocytosis with Hypobetalipoproteinemia; Apolipoprotein B Deficiencies; Apolipoprotein B Deficiency; Apolipoprotein B Deficiency Disease; Familial Hypobetalipoproteinemia, Apolipoprotein B
Parent terms: is a hypobetalipoproteinemia
